# porphyrin-containing compound metabolic process (GO:0006778)

Organism: Mus musculus
Source: miEAA, GO Annotations indirect mature

microRNAs (19):
- mmu-miR-1193-5p
- mmu-miR-122-5p
- mmu-miR-132-3p
- mmu-miR-15a-5p
- mmu-miR-1839-5p
- mmu-miR-1967
- mmu-miR-212-3p
- mmu-miR-298-5p
- mmu-miR-320-3p
- mmu-miR-329-3p
- mmu-miR-362-3p
- mmu-miR-379-5p
- mmu-miR-466f-3p
- mmu-miR-466i-3p
- mmu-miR-467f
- mmu-miR-582-5p
- mmu-miR-669f-3p
- mmu-miR-709
- mmu-miR-804
